Gene set: PI-3K cascade:FGFR3
Species: Homo sapiens
Database: Harmonizome dataset Reactome Pathways 2024
Link: https://reactome.org/PathwayBrowser/#/R-HSA-5654710
Set type: pathway
Association: protein-pathway associations from curated pathways
Measurement: association by literature curation

Genes (18):
- FGF1 (fibroblast growth factor 1)
- FGF16 (fibroblast growth factor 16)
- FGF17 (fibroblast growth factor 17)
- FGF18 (fibroblast growth factor 18)
- FGF2 (fibroblast growth factor 2)
- FGF20 (fibroblast growth factor 20)
- FGF23 (fibroblast growth factor 23)
- FGF4 (fibroblast growth factor 4)
- FGF5 (fibroblast growth factor 5)
- FGF8 (fibroblast growth factor 8)
- FGF9 (fibroblast growth factor 9)
- FGFR3 (fibroblast growth factor receptor 3)
- FRS2 (fibroblast growth factor receptor substrate 2)
- GAB1 (GRB2 associated binding protein 1)
- GRB2 (growth factor receptor bound protein 2)
- PIK3CA (phosphatidylinositol-4,5-bisphosphate 3-kinase catalytic subunit alpha)
- PIK3R1 (phosphoinositide-3-kinase regulatory subunit 1)
- PTPN11 (protein tyrosine phosphatase non-receptor type 11)
